# protein disulfide isomerase activity

Organism: Escherichia coli K-12
Source: Gene Ontology annotations
Aspect: molecular function
Evidence codes: EXP inferred from experiment; IBA biological aspect of ancestor; IDA direct assay; IMP mutant phenotype

Catalysis of the rearrangement of both intrachain and interchain disulfide bonds in proteins.

Genes annotated directly (5):
- bepA (beta-barrel assembly-enhancing protease): enables, IMP PMID:24003122
- dnaJ (chaperone protein DnaJ): enables, IDA PMID:7559385
- dsbA (thiol:disulfide oxidoreductase DsbA): enables, IDA PMID:1934062; IBA
- dsbC (protein disulfide isomerase DsbC): enables, IDA PMID:8168498; IMP PMID:8168498; IBA
- dsbG (protein sulfenic acid reductase and chaperone DsbG): enables, EXP PMID:10075670; IMP PMID:9383195; IBA

Identifier: GO:0003756
Synonyms: disulphide bond formation; protein disulfide-isomerase; protein disulphide isomerase activity; protein thiol-disulfide exchange; protein thiol-disulphide exchange
Parent terms: is a intramolecular oxidoreductase activity, transposing S-S bonds; is a catalytic activity, acting on a protein
